# methylation-dependent protein binding

Organism: Sus scrofa
Source: Gene Ontology annotations
Aspect: molecular function
Evidence codes: IEA electronic annotation

Binding to a protein upon methylation of the target protein.

Genes annotated directly (2):
- L3MBTL3 (L3MBTL histone methyl-lysine binding protein 3): enables, IEA
- PHF20L1 (PHD finger protein 20 like 1): enables, IEA

Identifier: GO:0140034
Parent terms: is a modification-dependent protein binding
